# Zfp382 (zinc finger protein 382)

Organism: Mus musculus
Source: DoRothEA, low-confidence levels D and E
Confidence scale: A (highest, curated) to E (lowest, predicted from motifs or co-expression)

Confidence E, negative mode of regulation (595):
1700034J05Rik 2510002D24Rik 4932415D10Rik 6430571L13Rik Aak1 Aasdhppt Abca3 Abi2 Abr Acad8 Ache Acvr2b Adam9 Adamtsl2 Adcy5 Afp Akap19 Akap6 Aldoc Alpk2 Ampd3 Ankrd11 Ankrd39 Anks1 Ap2a2
Ap3b2 Apbb1 Apbb3 Apc Aplf Arhgef25 Arhgef9 Arl10 Armc7 Asb1 Asb15 Asb2 Asic1 Asrgl1 Atf6 Atp2a2 Atp2b4 Atp2c2 Atp5f1a Atxn1 Avl9 Avp Avpr1a Azgp1 B4galnt1
BC005537 BC034090 Bco2 Bhlhe40 Bsn C1s1 C1s2 Cabin1 Cacna1c Cacna2d1 Cacnb1 Calcr Cald1 Camkk2 Caml Cand2 Caprin2 Carf Cast Cbfa2t2 Ccdc158 Ccdc22 Ccdc3 Ccdc30 Ccdc62
Ccdc97 Cd33 Cd4 Cdhr5 Cdk6 Cdon Ceacam1 Ceacam10 Ceacam15 Ceacam2 Ceacam9 Cemip Cenps Cep250 Cep43 Cep44 Cggbp1 Chic1 Chmp7 Ckmt2 Clasp1 Clasp2 Cldn2 Clec2m Clic5
Cmip Cmtr1 Cnppd1 Cntn3 Cog1 Col15a1 Cox6a2 Cplx3 Cpne6 Csad Csn3 Cuta Cyp11a1 Cyp3a11 Cyp3a13 Cyp3a16 Cyp3a25 Cyp3a41a Cyp3a41b Cyp3a44 Cyp3a57 Cyp3a59 Cyp4v3 Dab1 Dapk1
Dcaf10 Dchs2 Dcp1b Dennd3 Dennd5b Dgkb Dgke Dhrs3 Dhx35 Dip2c Dmpk Dmrtc2 Dnaaf2 Dnaaf9 Dock3 Dock4 Dohh Dok2 Dpf2 Dpp7 Dpy19l1 Dpy19l2 Dpys Dsel Dstn
Dtx3 Dydc2 Dzip3 Ebf2 Ednrb Efemp1 Egfr Egln1 Eid2b Eif5b Elovl3 Elovl7 Elp4 Eme1 Eml3 Emsy Eno2 Entpd2 Epb41l1 Epha7 Eps8l3 Erap1 Erc1 Ercc3 Etaa1
Ezh1 Fam13c Fam149a Fam216a Fam228a Fam228b Fam43b Faxc Fbxl2 Fbxo15 Fcrl5 Fgf11 Fgf17 Fgf9 Fgr Fhdc1 Foxp2 Frmpd2 Fryl Fsd1l Fzd7 G6pc1 Gdi1 Gdpd5 Ggcx
Gjb3 Gkn1 Gldn Glyctk Gnai1 Gnb4 Gng7 Gpr37l1 Gramd1b Grhl1 Grhpr Grm4 Gtf2ird2 Gulp1 Hcrtr1 Heatr6 Hectd2 Hectd4 Herc1 Higd1b Hk3 Hltf Hps4 Id1 Ift38
Ift81 Ighmbp2 Ikbke Il16 Ildr2 Immp1l Inpp4a Inpp5a Inpp5e Itgam Itih4 Jam3 Jun Kazn Kbtbd12 Kcnmb2 Kcnn3 Kcnq4 Kctd7 Kel Kif3a Klf12 Klf8 Klre1 Klrh1
Klri1 Klri2 Krt12 Krt15 Krtap5-2 Lamp5 Lancl2 Las1l Lef1 Lilra5 Lilra6 Lims2 Lmo7 Lonrf2 Loxhd1 Lrch3 Lrp10 Lrrc37a Lrrc8a Lypd4 Magee1 Map6 Map9 Mapk10 Marchf10
Mark2 Mast2 Mcm3 Mcrip1 Megf8 Meis2 Mfng Mgst1 Mier1 Mitf Mme Mmp19 Mocs1 Mphosph9 Mrpl27 Mrps27 Mtap Mtcl2 Mtfr1l Mtpap Mtx3 Muc15 Mybpc3 Myc Myef2
Mylk Mymk Myo3a Myom1 Naa60 Nbea Ncam1 Ncoa3 Ndor1 Ndst4 Ndufv1 Negr1 Nek9 Neurl1b Nfkb1 Ngef Nhlrc2 Nos3 Npc1 Npc1l1 Nphp1 Npr2 Nyx Obscn Ocln
Olfm3 Oma1 Or2a52 Or5b99 Osgepl1 P2ry6 Pakap Pard3 Parp11 Pbx2 Pbxip1 Pcdhgc4 Pcdhgc5 Pcsk4 Pde1c Pde4d Pde5a Pdgfrb Pfn4 Pgbd1 Phactr3 Phaf1 Phc1 Phlpp2 Picalm
Pign Pira2 Pirb Pkd1 Pla2g4b Plce1 Plxnb1 Plxnb3 Pml Pnlip Poc1b Pold1 Polr1c Popdc3 Ppcs Ppl Ppp1r12a Ppp1r26 Ppp1r9a Ppp2r1b Prkaa2 Prkcz Prmt1 Prodh Prpf40b
Prr12 Prtg Prxl2b Psd3 Pth1r Ptk2 Ptpn12 Pygo1 Rab10 Rab11fip2 Rab19 Rab9b Rabac1 Rabgap1l Rad52 Ralgps1 Ranbp17 Rangap1 Rasa3 Rasgrp2 Rbfox2 Rbm38 Rbms3 Rbpms Rcan1
Reep1 Relch Retreg2 Rfx7 Rhbdd2 Rhoj Ric3 Rnf103 Rnf150 Rnf186 Rnf216 Rnpepl1 Rtf2 Runx1t1 Rwdd4a Ryr2 Ryr3 Samd11 Samd9l Sarm1 Scn3a Scp2d1 Selenom Septin6 Serf1
Serpinb10 Serpinb13 Serpinb6a Serpinb6b Serpinb6c Serpinb6d Serpinb6e Set Sh2d6 Sh3rf2 Sh3tc2 Shld2 Siglecf Siglech Slamf7 Slc14a1 Slc23a1 Slc26a10 Slc30a7 Slc41a1 Slc44a2 Slc45a3 Slc48a1 Slc4a3 Slc6a9
Snph Snx14 Snx29 Sos2 Spart Spata16 Speg Spem1 Spred3 Sptb Sptbn4 Srp19 Stard13 Stat1 Stat3 Stat5b Stk31 Stk33 Stk36 Strip1 Sulf1 Supt4a Susd4 Syne2 Synj2bp
Syt12 Syt2 Tacc2 Tango2 Tars3 Tbc1d31 Tbk1 Tbx22 Tcf4 Tctn1 Tenm1 Tgm5 Thoc5 Thyn1 Tlcd3a Tle3 Tm2d2 Tmem126a Tmem179 Tmem86b Tnf Tnnc2 Tnrc18 Tnrc6a Tnrc6b
Tnrc6c Tns3 Tom1l1 Tpm1 Tppp2 Traf3ip3 Traf5 Trank1 Trp53tg5 Trp73 Trpv1 Tsnax Tspyl5 Ttll6 Ttll7 Tvp23a Tyms Ubap2 Ugt1a10 Ugt1a8 Ugt1a9 Upp1 Usp40 Uty Vamp8
Vapa Vash1 Veph1 Vmn1r2 Vmn1r238 Vmn1r261 Vmn1r3 Vmn1r72 Vmn1r73 Vmn1r74 Vmn1r75 Vmn1r76 Vmn1r77 Vmn1r78 Vmn1r79 Vmn1r80 Vmn1r81 Vmn1r82 Vmn1r83 Vmn1r84 Vps45 Vwa3a Washc2 Wdr13 Wdr35
Wdr59 Xirp1 Xrcc2 Zbp1 Zbtb25 Zbtb46 Zc3h12b Zdhhc11 Zdhhc17 Zdhhc9 Zfhx4 Zfp108 Zfp109 Zfp114 Zfp14 Zfp142 Zfp146 Zfp160 Zfp174 Zfp180 Zfp2 Zfp235 Zfp266 Zfp277 Zfp28
Zfp3 Zfp354c Zfp551 Zfp605 Zfp622 Zfp639 Zfp667 Zfp74 Zfp78 Zfp82 Zfp827 Zfp93 Zfpm1 Zfy1 Zfy2 Zik1 Zmat1 Zmiz2 Zmynd12 Zscan26
